Organism: Homo sapiens
Source: miEAA, GO Annotations indirect mature

microRNAs (90):
hsa-miR-877-3p hsa-miR-4722-5p hsa-miR-3922-3p hsa-miR-6893-5p hsa-miR-4700-3p hsa-miR-3617-5p hsa-miR-6736-3p hsa-miR-6781-3p hsa-miR-665 hsa-miR-650 hsa-miR-3529-3p hsa-miR-1827 hsa-miR-7160-5p hsa-miR-3663-5p hsa-miR-1184 hsa-miR-940 hsa-miR-4539 hsa-miR-4310 hsa-miR-4695-3p hsa-miR-199a-5p hsa-miR-7-5p hsa-miR-1-5p hsa-miR-6891-5p hsa-miR-6771-5p hsa-miR-4680-5p
hsa-miR-5193 hsa-miR-107 hsa-miR-649 hsa-miR-203b-3p hsa-miR-6516-5p hsa-miR-451b hsa-let-7a-2-3p hsa-miR-4687-3p hsa-miR-6746-5p hsa-miR-455-3p hsa-miR-6807-5p hsa-miR-6840-3p hsa-miR-4768-3p hsa-miR-6808-5p hsa-miR-572 hsa-miR-3176 hsa-miR-6872-3p hsa-miR-4478 hsa-miR-661 hsa-miR-2682-3p hsa-miR-6499-3p hsa-miR-2276-3p hsa-miR-219b-3p hsa-miR-485-5p hsa-miR-4635
hsa-miR-186-5p hsa-miR-3173-3p hsa-miR-6884-5p hsa-miR-4772-3p hsa-miR-4695-5p hsa-miR-7158-3p hsa-miR-3116 hsa-let-7g-3p hsa-miR-6787-5p hsa-miR-6890-3p hsa-miR-302f hsa-miR-6749-3p hsa-miR-6878-3p hsa-miR-490-3p hsa-let-7a-5p hsa-miR-3929 hsa-miR-1908-5p hsa-miR-103a-3p hsa-miR-5582-5p hsa-miR-4757-5p hsa-miR-7157-5p hsa-miR-6131 hsa-miR-3065-5p hsa-miR-663a hsa-miR-6887-3p
hsa-miR-6817-3p hsa-miR-3612 hsa-miR-6728-3p hsa-miR-6744-3p hsa-miR-192-3p hsa-miR-4667-3p hsa-miR-641 hsa-miR-4649-3p hsa-miR-378a-5p hsa-miR-4787-5p hsa-miR-4755-3p hsa-miR-1304-3p hsa-miR-6787-3p hsa-miR-1291 hsa-miR-1236-3p

microRNA set: insulin metabolic process (GO:1901142)
